negative regulation of isopentenyl diphosphate biosynthetic process, methylerythritol phosphate pathway
Arabidopsis thaliana, Gene Ontology annotations

Any process that stops, prevents, or reduces the frequency, rate or extent of the chemical reactions and pathways resulting in the formation of isopentenyl diphosphate produced via the methylerythritol (MEP) pathway (mevalonate-independent).

Identifier: GO:0010323
Synonyms: down regulation of isopentenyl diphosphate biosynthetic process, mevalonate-independent pathway; down-regulation of isopentenyl diphosphate biosynthetic process, mevalonate-independent pathway; downregulation of isopentenyl diphosphate biosynthetic process, mevalonate-independent pathway; negative regulation of isopentenyl diphosphate biosynthetic process, methylerythritol 4-phosphate pathway; negative regulation of isopentenyl diphosphate biosynthetic process, mevalonate-independent pathway
Parent terms: is a regulation of isopentenyl diphosphate biosynthetic process, methylerythritol phosphate pathway; is a negative regulation of phospholipid biosynthetic process
Regulates: negatively regulates isopentenyl diphosphate biosynthetic process, methylerythritol phosphate pathway
Aspect: biological process
Evidence codes: IMP mutant phenotype

Genes annotated directly (1):
- RIF10 (polyribonucleotide nucleotidyltransferase): acts upstream of or within, IMP PMID:16531478
